PMC5749531-jci-128-96551-s002.xlsx-Human ERG fusion-Gene ERG
Homo sapiens, Enrichr library Rummagene transcription factors

Study: PMC5749531
Set type: gene sets mined from supplementary tables of open-access papers
Resource: https://rummagene.com/

Genes (20):
PLA1A PLA2G7 CLDN1 LOX ALDH1A1 TGM4 LAMC2 APOD SLPI ITPR1 ATP11A CSGALNACT1 PLAT LRP1 TM4SF1 PDE3B TCIM FNIP2 GASK1B MYO6
